Organism: Homo sapiens
Source: DISEASES (Jensen lab), knowledge channel; confidence from 1 to 5

Genes annotated directly (1):
- DIABLO (diablo IAP-binding mitochondrial protein): confidence 4, UniProtKB-KW | confidence 5, MedlinePlus

Genes annotated directly: confidence 5, MedlinePlus | confidence 4, UniProtKB-KW (82):
EYA4, TNC, NARS2, MSRB3, GJB3, BDP1, MYH14, GRXCR2, SMPX, MT-CO1, CDH23, MYH9, ESPN, PTPRQ, OSBPL2, WFS1, RIPOR2, SLC17A8, TPRN, MYO7A, COCH, TMEM132E, TMC1, KCNQ4, CABP2,
CIB2, OTOG, DCDC2, MYO3A, SERPINB6, TECTA, GSDME, MARVELD2, SYNE4, TRIOBP, DIAPH1, EPS8, KARS1, POU3F4, CRYM, LHFPL5, TBC1D24, HOMER2, OTOA, PRPS1, TSPEAR, PJVK, TMIE, PNPT1, GJB6,
POU4F3, OTOGL, OTOF, ELMOD3, PCDH15, LOXHD1, WHRN, ILDR1, LRTOMT, ADCY1, SLC26A5, HGF, ACTG1, GRXCR1, RDX, COL4A6, STRC, USH1C, CLIC5, COL11A2, CEACAM16, P2RX2, MYO6, MYO15A, CLDN14,
TMPRSS3, CCDC50, MET, ESRRB, GRHL2, SLC26A4, GJB2

Genes annotated directly: confidence 4, UniProtKB-KW (52):
- ABCC1 (ATP binding cassette subfamily C member 1 (ABCC1 blood group))
- AFG2B (AAA ATPase AFG2B)
- ATOH1 (atonal bHLH transcription factor 1)
- ATP11A (ATPase phospholipid transporting 11A)
- ATP2B2 (ATPase plasma membrane Ca2+ transporting 2)
- CD164 (CD164 molecule)
- CDC14A (cell division cycle 14A)
- CLDN9 (claudin 9)
- CLRN2 (clarin 2)
- COL11A1 (collagen type XI alpha 1 chain)
- DIAPH3 (diaphanous related formin 3)
- DMXL2 (Dmx like 2)
- EPHA10 (EPH receptor A10)
- EPS8L2 (EPS8 signaling adaptor L2)
- ESRP1 (epithelial splicing regulatory protein 1)
- GAB1 (GRB2 associated binding protein 1)
- GAS2 (growth arrest specific 2)
- GDF6 (growth differentiation factor 6)
- GPR156 (G protein-coupled receptor 156)
- GRAP (GRB2 related adaptor protein)
- GREB1L (GREB1 like retinoic acid receptor coactivator)
- KITLG (KIT ligand)
- LMX1A (LIM homeobox transcription factor 1 alpha)
- MAP1B (microtubule associated protein 1B)
- MCM2 (minichromosome maintenance complex component 2)
- MINAR2 (membrane integral NOTCH2 associated receptor 2)
- MPZL2 (myelin protein zero like 2)
- MYO1F (myosin IF)
- NLRP3 (NLR family pyrin domain containing 3)
- PDE1C (phosphodiesterase 1C)
- PDZD7 (PDZ domain containing 7)
- PI4KB (phosphatidylinositol 4-kinase beta)
- PKHD1L1 (PKHD1 like 1)
- PLS1 (plastin 1)
- PPIP5K2 (diphosphoinositol pentakisphosphate kinase 2)
- REST (RE1 silencing transcription factor)
- ROR1 (ROR family WNT receptor 1)
- S1PR2 (sphingosine-1-phosphate receptor 2)
- SCD5 (stearoyl-CoA desaturase 5)
- SIX1 (SIX homeobox 1)
- SLC12A2 (solute carrier family 12 member 2)
- SLC44A4 (solute carrier family 44 member 4)
- SPNS2 (SPNS lysolipid transporter 2, sphingosine-1-phosphate)
- STX4 (syntaxin 4)
- TBL1Y (transducin beta like 1 Y-linked)
- THOC1 (THO complex subunit 1)
- TMEM43 (transmembrane protein 43)
- TMTC4 (transmembrane O-mannosyltransferase targeting cadherins 4)
- TRMU (tRNA mitochondrial 2-thiouridylase)
- TRRAP (transformation/transcription domain associated protein)
- USP48 (ubiquitin specific peptidase 48)
- WBP2 (WW domain binding protein 2)

Genes annotated directly: confidence 5, MedlinePlus (8):
hsa-miR-96-5p DSPP TJP2 MT-TS1 GIPC3 MT-RNR1 GPSM2 BSND

Term: ICD10:H7
